# GO0035102 prc1 complex

Organism: Homo sapiens
Source: miEAA, miRWalk GO mature

microRNAs (40):
hsa-let-7g-5p, hsa-miR-1-3p, hsa-miR-101-3p, hsa-miR-103a-3p, hsa-miR-106b-3p, hsa-miR-1229-3p, hsa-miR-124-3p, hsa-miR-125b-5p, hsa-miR-128-3p, hsa-miR-155-5p, hsa-miR-15a-5p, hsa-miR-15b-5p, hsa-miR-16-5p, hsa-miR-181b-5p, hsa-miR-186-5p, hsa-miR-192-5p, hsa-miR-194-5p, hsa-miR-196a-5p, hsa-miR-200b-3p, hsa-miR-200c-3p, hsa-miR-20a-5p, hsa-miR-218-5p, hsa-miR-222-3p, hsa-miR-24-3p, hsa-miR-26b-5p,
hsa-miR-27a-3p, hsa-miR-296-3p, hsa-miR-302b-3p, hsa-miR-328-3p, hsa-miR-335-5p, hsa-miR-33a-5p, hsa-miR-373-3p, hsa-miR-421, hsa-miR-484, hsa-miR-7-5p, hsa-miR-708-5p, hsa-miR-744-5p, hsa-miR-766-3p, hsa-miR-92a-3p, hsa-miR-93-5p
